Organism: Homo sapiens
Source: Harmonizome dataset GO Biological Process Annotations 2023
Set type: biological process
Association: gene-biological process associations from curated gene annotations
Measurement: association by literature curation

Genes (10):
CCL19, CCL21, CCR7, LGALS9, AXL, CXCL12, RAPGEF2, GAS6, LILRB1, LYN

Gene set: regulation of dendritic cell apoptotic process
Any process that modulates the frequency, rate or extent of dendritic cell apoptotic process. (Gene Ontology, GO_2000668)
Link: http://amigo.geneontology.org/amigo/term/GO_2000668
